Transcription factor: TBX6 (T-box transcription factor 6)
Species: Homo sapiens
Database: ChEA3 tissue library, liver
Content: genes co-expressed with the factor in samples of this tissue

Co-expressed genes (300):
GJB3 COX6B2 PKP3 PROM2 NECTIN4 OR7E91P CDHR4 TACSTD2 EPN3 TMEM105 TMEM266 CAPS CFAP300 KRT19 LYPD5 ARRDC1 RNF39 CST6 P2RY2 PDE4C TRIM29 PRR15 ZNF114 ZBED2 AP1S3
MST1R GRHL2 HS3ST1 KDF1 RNF223 PTK6 NKPD1 RP11-515E23.1 KLC3 STYK1 MORN3 SLC52A3 STPG1 AP4M1 BCL2L15 HCFC1R1 TSPAN15 TMTC2 POU2F3 TMEM79 SYNGR2 RNF225 KRT8 CYB561 AIPL1
HLA-K S100A11 ELMO3 CH17-431G21.1 CAPG HSD11B1L SMIM22 ADGRF1 SSH3 WNT7B ATP1A4 KRT8P12 CMTM7 ZNF554 TSLIG3C PIAS3 KCNS1 HLA-G ADAM15 MVB12A B3GALT4 E2F3P2 USP21 AL353898.1 GIPC1
RAC1P2 SH2D3A TTC22 KCNN4 SLC2A1 RP11-270M14.1 SCEL GALNT3 ADAP1 CYSTM1 PSPN ODAPH MANBAL MYL12AP1 WDR73 MRPS17P1 C19orf33 ZDHHC3 DALRD3 MUC1 FUT3 ARHGEF39 RP11-486A14.1 CLIC3 PSORS1C1
OR7E62P ERN2 TTLL10 RP11-566K19.12 ATP5F1EP2 TMPRSS12 PRSS8 KCTD1 RP11-706O15.8 OSBPL7 SLC44A4 GAPDHP1 RP11-570L14.1 LA16C-3G11.7 KRT18 TGFA EFNA3 POMZP3 SYTL1 S100A6 CLTB ACTG1P1 TSPO TMEM54 EFNA4
VGLL1 GLB1L2 PTGES PRSS3 CYB5R2 SMG9 TMBIM1 RRAS BIK KRT42P PIP5KL1 ABHD12 RPL36AP10 AL360294.1 RPL9P7 LIPH BNIPL RPL29P19 KRT8P41 ZNF556 NTF4 STX19 SFN WNT7A DIRAS2
TSPAN1 HES2 ACTG1P12 S100A10 TMUB2 MANSC1 CDH18 PABPC1P3 ODCP PLPP2 AC009967.3 CTB-60B18.22 CPXM2 CANT1 KRT8P45 ELOVL1 PSMD10P2 KRT223P IVL KCNE4 MUC4 ITGB4 KRT8P3 MKRN2OS ACTBP11
UPK3BL1 GJB5 IL17RE TMPRSS4 HCG4 CHMP4C TRIM16 KLK10 OR2T10 JUP CYSRT1 KRT8P23 CTC-512J14.7 RPS6P20 ATP13A2 ONECUT3 KLK11 MED18 RAB24 REEP4 MISP PRXL2B OR7C1 KRT18P17 HAP1
DUSP4 ZNF488 SERINC2 EVPL POTEKP PSMD10 AP1M2 RP11-288E14.2 NME3 RAC1 UBA52P6 ACTG1P11 ACTG1P2 DCST2 KRT19P1 IGHVII-30-43 KRT8P11 DGKA SLCO4A1 FUT2 RASSF7 YWHAZP6 RP11-408P14.1 EGLN3 ELOCP33
EIF3FP3 TMEM134 GAPDHP44 RAB25 AC110926.4 ANKFN1 C6orf132 AGR2 TNS4 RPL24P2 VILL GAPDHP38 TECR FA2H AC074019.2 FTLP14 SFTA2 CERCAM RP13-104F24.3 TMEM256-PLSCR3 ACTG1P19 GAPDHP21 MGC2752 NCCRP1 RP11-347C12.3
KRT8P17 PDZD7 PLEKHN1 SHC1P2 HMGB1P39 NACA4P SYT8 ACTBP2 CTD-2267D19.4 FUT6 AC069542.1 YDJC HLA-J THBS3 JPT1 SRL ANXA3 GAPDHP60 RP11-681N23.1 WTAPP1 AC087650.1 RPS6P25 RP11-2C24.9 TP53I3 FGFBP1
SLC75A1 KRT8P14 B3GNT3 DGKB ABITRAM KRT18P1 KRT17P1 CFAP74 ID1 MAST1 C8orf58 DEFB103A KRT18P27 KRT8P9 C1orf167 HID1 RPL17P44 SLC1A6 ACTG1P20 RNF222 RPL32P29 JPH2 KRT18P16 PSENEN SPRYD3
